Organism: Rattus norvegicus
Source: PathWhiz, Enrichment Map gene sets
Note: members projected from human orthologs

Genes (40):
Abcc8, Abcc9, Adrb1, Atp1a1, Atp1a2, Atp1a3, Atp1a4, Atp1b1, Atp1b2, Atp1b3, Atp2a2, Cacna1c, Cacna1g, Cacna1h, Cacna2d2, Cacnb1, Chrm2, Cyp1a2, Dlg1, Fxyd2, Hcn4, Kcna5, Kcnd3, Kcne1, Kcne2,
Kcnh2, Kcnj11, Kcnj2, Kcnj3, Kcnj4, Kcnj5, Kcnj8, Kcnk1, Kcnq1, Prkaca, Scn5a, Slc8a1, Snta1, Sntb1, Tpm2

Pathway: Lidocaine (Antiarrhythmic) Action Pathway
Identifier: PW000381
